negative regulation of protein localization to ciliary membrane
Bos taurus, Gene Ontology annotations

Any process that stops, prevents or reduces the frequency, rate or extent of protein localization to ciliary membrane.

Identifier: GO:1903568
Synonyms: down regulation of protein localisation in ciliary membrane; down regulation of protein localisation to ciliary membrane; down regulation of protein localization in ciliary membrane; down regulation of protein localization to ciliary membrane; down-regulation of protein localisation in ciliary membrane; down-regulation of protein localisation to ciliary membrane
Parent terms: is a negative regulation of protein localization to cilium; is a regulation of protein localization to ciliary membrane; is a negative regulation of protein localization to cell periphery; is a negative regulation of protein localization to membrane
Regulates: negatively regulates protein localization to ciliary membrane
Aspect: biological process
Evidence codes: IEA electronic annotation

Genes annotated directly (2):
- GRK2 (G protein-coupled receptor kinase 2): involved in, IEA
- LZTFL1 (leucine zipper transcription factor like 1): involved in, IEA
